Organism: Homo sapiens
Source: Harmonizome dataset GO Molecular Function Annotations
Set type: molecular function
Association: gene-molecular function associations from curated gene annotations
Measurement: association by literature curation

Genes (14):
BST2 COL4A3 FETUB LXN NGF RECK SPOCK1 SPOCK3 TIMP1 TIMP2 TIMP3 TIMP4 WFIKKN1 WFIKKN2

Set: metalloenzyme inhibitor activity
Stops, prevents or reduces the activity of a metalloenzyme. A metalloenzyme is any enzyme that contains metal. (Gene Ontology, GO_0048551)
Link: http://amigo.geneontology.org/amigo/term/GO:0048551
